# Parkinson's disease 22

Organism: Xenopus tropicalis
Source: Alliance of Genome Resources disease annotations
Evidence codes: IEA electronic annotation

A late onset Parkinson's disease that has material basis in autosomal dominant inheritance of heterozygous mutation in the CHCHD2 gene, which encodes coiled-coil-helix-coiled-coil-helix domain containing protein 2, on chromosome 7p11.2.

Associated genes (2):
- chchd10 (coiled-coil-helix-coiled-coil-helix domain containing 10): implicated via orthology, IEA based on Chchd2 (Dme)
- chchd2 (coiled-coil-helix-coiled-coil-helix domain-containing 2): implicated via orthology, IEA based on CHCHD2 (Hsa), Chchd2 (Dme)

Identifier: DOID:0080504
Synonyms: autosomal dominant Parkinson's disease 22; CHCHD2-RELATED CONDITION; PARK22; Parkinson disease 22, autosomal dominant
Parent terms: is a autosomal dominant disease; is a late onset Parkinson's disease
